Organism: Sus scrofa
Source: Gene Ontology annotations
Aspect: molecular function
Further genes annotated only to more specific terms: 1205
Evidence codes: IEA electronic annotation

Genes annotated directly (1):
- LIN54 (lin-54 DREAM MuvB core complex component): enables, IEA

GO term: transcription regulatory region nucleic acid binding
Binding to a nucleic acid region that regulates a nucleic acid-based process. Such processes include transcription, DNA replication, and DNA repair.
Identifier: GO:0001067
Parent terms: is a nucleic acid binding
Child terms with annotated genes: transcription cis-regulatory region binding (1205); regulatory region RNA binding (1)
